Disease: autosomal recessive chronic granulomatous disease 5
Species: Mus musculus
Database: Alliance of Genome Resources disease annotations
Description: A chronic granulomatous disease characterized by autosomal recessive inheritance that has material basis in mutation in the CYBC1 gene on chromosome 17q25.
Identifier: DOID:0070368
Synonyms: CGD5; chronic granulomatous disease due to CYBC1 deficiency
Parent terms: is a autosomal recessive disease; is a chronic granulomatous disease
Evidence codes: IEA electronic annotation

Associated genes (1):
- Cybc1 (cytochrome b 245 chaperone 1): implicated via orthology, IEA based on CYBC1 (Hsa)
